STX1A (Homo sapiens): relations recorded in curated interaction databases

STX1A interacts with AARD (IntAct/BioGRID) [PMID 32296183]; ABCC9 (HPRD) [PMID 15339904]; ABI3 (IntAct/BioGRID) [PMID 32296183]; AGTRAP (IntAct/BioGRID) [PMID 32296183]; AIG1 (IntAct/BioGRID) [PMID 32296183]; ANKRD46 (IntAct/BioGRID) [PMID 32296183]; AOC3 (IntAct/BioGRID) [PMID 32296183]; APBA1 (HPRD) [PMID 9395480]; APEX1 (BioGRID) [PMID 28986522]; APOL2 (IntAct/BioGRID) [PMID 32296183]; APOL3 (IntAct/BioGRID) [PMID 32296183]; AQP3 (IntAct/BioGRID) [PMID 32296183]; ARL13B (IntAct/BioGRID) [PMID 32296183]; ATP4B (HPRD) [PMID 12651853]; ATP6V1B1 (BioGRID) [PMID 12651853]; BET1 (IntAct/BioGRID) [PMID 32296183]; BLOC1S6 (IntAct/BioGRID) [PMID 32296183]; BNIP1 (IntAct/BioGRID) [PMID 32296183]; BTN2A2 (IntAct/BioGRID) [PMID 32296183]; C1GALT1 (BioGRID) [PMID 32296183]; C4orf3 (IntAct/BioGRID) [PMID 32296183]; CACNA1D (HPRD) [PMID 10468580]; CCSER2 (IntAct/BioGRID/HPRD) [PMID 16169070]; CD81 (IntAct/BioGRID) [PMID 32296183]; CDC37 (IntAct/BioGRID) [PMID 32296183].
STX1A interacts with CDK5 (BioGRID/HPRD) [PMID 9478941]; CDR2 (IntAct/BioGRID) [PMID 28514442, 33961781]; CFTR (BIND/BioGRID/HPRD) [PMID 9384384, 12209004]; CHMP4C (BioGRID) [PMID 31586073]; CLEC1A (IntAct/BioGRID) [PMID 32296183]; CLN6 (IntAct/BioGRID) [PMID 32296183]; CMTM7 (IntAct/BioGRID) [PMID 32296183]; CPLX1 (BioGRID/HPRD) [PMID 7553862, 10449403, 11832227, 12200427]; CPLX2 (BioGRID/HPRD) [PMID 10449403, 12200427]; CSNK2A1 (HPRD) [PMID 10844023]; CSNK2A2 (HPRD) [PMID 10844023]; CXCL16 (BioGRID) [PMID 32296183]; CYB5B (IntAct/BioGRID) [PMID 32296183]; DAPK1 (HPRD) [PMID 12730201]; DDX49 (IntAct/BioGRID) [PMID 32296183]; DGUOK (IntAct/BioGRID) [PMID 26186194, 28514442, 33961781]; DISC1 (IntAct) [PMID 31413325]; DNAAF2 (IntAct/BioGRID) [PMID 26186194, 28514442, 33961781]; DPP8 (IntAct/BioGRID) [PMID 30021884]; EBAG9 (IntAct/BioGRID) [PMID 32296183]; EMD (IntAct/BioGRID) [PMID 32296183]; ERG28 (IntAct/BioGRID) [PMID 32296183]; ETNK2 (IntAct/BioGRID) [PMID 32296183]; FAM3C (IntAct/BioGRID) [PMID 32296183]; FAM9C (BioGRID) [PMID 33961781].
STX1A interacts with GIMAP1 (IntAct/BioGRID) [PMID 32296183]; GIMAP5 (IntAct/BioGRID) [PMID 32296183]; GOLM2 (BioGRID) [PMID 32296183]; GOSR2 (IntAct/BioGRID) [PMID 32296183]; GPM6A (BioGRID) [PMID 33961781]; GPM6B (IntAct/BioGRID) [PMID 32296183]; HAX1 (IntAct/BioGRID) [PMID 26186194, 28514442, 33961781]; HMOX1 (IntAct/BioGRID) [PMID 32296183]; HTT (IntAct) [PMID 17500595]; JAGN1 (IntAct/BioGRID) [PMID 32296183]; KCNB1 (BioGRID/HPRD) [PMID 12403834, 15518587, 22411134]; KIF5B (HPRD) [PMID 17611281]; KIFC3 (IntAct/BioGRID) [PMID 32296183]; MAL (IntAct/BioGRID) [PMID 32296183]; MALL (IntAct/BioGRID) [PMID 32296183]; MDM2 (IntAct) [PMID 20195357]; MIP (IntAct/BioGRID) [PMID 32296183]; MMGT1 (IntAct/BioGRID) [PMID 32296183]; NAPA (BioGRID/HPRD) [PMID 7553862, 7622514, 9697855]; NAPB (IntAct/BioGRID/HPRD) [PMID 9697855, 24722188, 32296183]; NINJ2 (IntAct/BioGRID) [PMID 32296183]; NKG7 (IntAct/BioGRID) [PMID 32296183]; NRM (IntAct/BioGRID) [PMID 32296183]; NSF (HPRD) [PMID 7622514, 9697855]; NUFIP1 (IntAct/BioGRID) [PMID 26186194, 28514442, 33961781].
STX1A interacts with OIP5 (IntAct/BioGRID) [PMID 26186194, 28514442, 33961781]; PGAP2 (IntAct/BioGRID) [PMID 32296183]; PLN (IntAct/BioGRID) [PMID 32296183]; PLP1 (IntAct/BioGRID) [PMID 32296183]; PLPP4 (IntAct/BioGRID) [PMID 32296183]; PLPP6 (IntAct/BioGRID) [PMID 32296183]; PNLIPRP1 (IntAct/BioGRID) [PMID 32296183]; PPP1CA (BioGRID) [PMID 17274640]; PSEN1 (BIND) [PMID 10891589]; PSMA3 (IntAct/BioGRID) [PMID 24722188]; RAB27A (HPRD) [PMID 12101244]; RAB3IL1 (IntAct/BioGRID) [PMID 32296183]; RIMS1 (HPRD) [PMID 11438522]; RMDN2 (IntAct/BioGRID) [PMID 32296183]; RNF4 (IntAct/BioGRID) [PMID 32296183]; RNF40 (BioGRID) [PMID 12121982]; RTP2 (IntAct/BioGRID) [PMID 32296183]; SCNN1A (BioGRID/HPRD) [PMID 12562778, 14996668]; SCNN1B (BioGRID/HPRD) [PMID 11845306, 14996668]; SCNN1G (BioGRID/HPRD) [PMID 14996668]; SDCBP (HPRD) [PMID 15276154]; SEC22A (IntAct/BioGRID) [PMID 32296183]; SEC22B (IntAct/DIP/BioGRID) [PMID 24705552, 32296183]; SEPTIN2 (HPRD) [PMID 10321247]; SEPTIN5 (HPRD) [PMID 10321247].
STX1A interacts with SERP1 (IntAct/BioGRID) [PMID 32296183]; SERP2 (IntAct/BioGRID) [PMID 32296183]; SLC6A1 (BioGRID/HPRD) [PMID 9698305, 11017172, 11960023]; SLC6A2 (BioGRID/HPRD) [PMID 12629174, 17032905]; SLC6A3 (BIND/BioGRID/HPRD) [PMID 15202772, 18617632, 25774383]; SLC6A4 (BioGRID/HPRD) [PMID 12175857, 24878716]; SLC6A5 (BioGRID/HPRD) [PMID 10722844, 15276154]; SLC6A9 (BioGRID/HPRD) [PMID 10722844]; SMIM1 (IntAct/BioGRID) [PMID 32296183]; SMIM3 (IntAct/BioGRID) [PMID 32296183]; SNAP23 (IntAct/BioGRID/HPRD) [PMID 8663154, 9168999, 9852078, 12209004, 12651853, 12828989 and 2 more]; SNAP25 (IntAct/BioGRID/HPRD) [PMID 7553862, 7622514, 7961655, 8663154, 9168999, 9852078 and 12 more]; SNAP29 (IntAct/BioGRID/HPRD) [PMID 9852078, 24722188, 26359495, 33961781]; SNAP47 (IntAct/BioGRID) [PMID 32296183]; SNCA (IntAct) [PMID 20798282]; SNORC (IntAct/BioGRID) [PMID 32296183]; SNPH (HPRD) [PMID 10707983]; STRIT1 (IntAct) [PMID 32296183]; STX10 (IntAct/BioGRID) [PMID 32296183]; STX11 (IntAct/BioGRID) [PMID 32296183]; STX12 (IntAct/BioGRID) [PMID 32296183]; STX16 (IntAct/BioGRID) [PMID 32296183]; STX2 (IntAct/BioGRID) [PMID 32296183]; STX3 (IntAct/BioGRID) [PMID 32296183]; STX4 (IntAct/BioGRID) [PMID 32296183].
STX1A interacts with STX5 (IntAct/BioGRID) [PMID 32296183]; STX6 (IntAct/BioGRID) [PMID 32296183]; STX7 (IntAct/BioGRID) [PMID 32296183]; STX8 (IntAct/BioGRID/HPRD) [PMID 11101518, 32296183]; STXBP1 (IntAct/BioGRID/HPRD) [PMID 7553862, 10449403, 12093152, 12519779, 12963086, 15563604 and 6 more]; STXBP2 (HPRD) [PMID 9045631]; STXBP5 (BioGRID/HPRD) [PMID 9620695, 12832401]; STXBP6 (IntAct/BioGRID/HPRD) [PMID 12145319, 28514442, 33961781]; SUMO1P1 (IntAct/BioGRID) [PMID 24722188]; SYBU (HPRD) [PMID 17611281]; SYP (BioGRID) [PMID 7553862]; SYT1 (BioGRID/HPRD) [PMID 7553862, 9010211, 10397765]; SYT4 (HPRD) [PMID 10397765]; SYT7 (HPRD) [PMID 7791877]; SYTL4 (BioGRID/HPRD) [PMID 12101244, 12590134]; TCEANC (IntAct/BioGRID) [PMID 32296183]; TMEM100 (IntAct/BioGRID) [PMID 32296183]; TMEM120A (IntAct/BioGRID) [PMID 32296183]; TMEM128 (IntAct/BioGRID) [PMID 32296183]; TMEM14C (IntAct/BioGRID) [PMID 32296183]; TMEM199 (IntAct/BioGRID) [PMID 32296183]; TMEM222 (IntAct/BioGRID) [PMID 32296183]; TMEM254 (IntAct/BioGRID) [PMID 32296183]; TMEM41A (IntAct/BioGRID) [PMID 32296183]; TMEM60 (IntAct/BioGRID) [PMID 32296183].
STX1A interacts with TNF (IntAct/BioGRID) [PMID 32296183]; TNIP2 (BioGRID) [PMID 27609421]; TRAF3IP3 (IntAct/BioGRID) [PMID 32296183]; TRDMT1 (IntAct/BioGRID/HPRD) [PMID 16169070]; TSGA10IP (IntAct/BioGRID) [PMID 32296183]; TSNARE1 (IntAct/BioGRID) [PMID 32296183]; TXLNA (IntAct/BioGRID/HPRD) [PMID 12558796, 24722188, 32296183]; TXLNB (IntAct/BioGRID) [PMID 15184072, 24722188]; UBE2I (BioGRID) [PMID 32296183]; UBTFL1 (IntAct/BioGRID) [PMID 32296183]; UNC13B (BioGRID/HPRD) [PMID 8999968]; UPK1B (IntAct/BioGRID) [PMID 32296183]; USE1 (IntAct/BioGRID) [PMID 32296183]; VAMP1 (IntAct/BioGRID/HPRD) [PMID 12093152, 32296183]; VAMP2 (IntAct/BioGRID/HPRD) [PMID 7553862, 9030619, 10100611, 10449403, 11832227, 12093152 and 5 more]; VAMP3 (IntAct/BioGRID) [PMID 32296183]; VAMP4 (IntAct/BioGRID) [PMID 32296183]; VAMP5 (IntAct/BioGRID) [PMID 24722188, 32296183]; VAMP7 (BioGRID/HPRD) [PMID 12853575]; VAMP8 (BioGRID/HPRD) [PMID 11112705]; VAPA (BioGRID) [PMID 32734583]; VAPB (BioGRID) [PMID 12651853, 24885147]; VIM (IntAct/BioGRID/HPRD) [PMID 16169070]; VPS11 (BIND/BioGRID/HPRD) [PMID 14623309, 17027648]; VPS16 (BioGRID) [PMID 17027648].
STX1A interacts with VPS18 (BIND/BioGRID/HPRD) [PMID 14623309, 17027648]; VSTM4 (IntAct/BioGRID) [PMID 32296183]; VTI1B (IntAct/BioGRID) [PMID 32296183]; ZFPL1 (IntAct/BioGRID) [PMID 32296183]; ZNF12 (IntAct/BioGRID) [PMID 32296183]; ZNF136 (IntAct/BioGRID) [PMID 32296183]; ZNF250 (IntAct/BioGRID) [PMID 32296183]; ZNF273 (HPRD) [PMID 15184072]; ZNF440 (IntAct/BioGRID) [PMID 32296183]; ZNF441 (IntAct/BioGRID) [PMID 32296183]; ZNF479 (IntAct/BioGRID) [PMID 32296183]; ZNF490 (IntAct/BioGRID) [PMID 32296183]; ZNF557 (IntAct/BioGRID) [PMID 32296183]; ZNF696 (IntAct/BioGRID) [PMID 32296183]; ZNF707 (IntAct/BioGRID) [PMID 32296183]; ZNF785 (IntAct/BioGRID) [PMID 32296183]; ZNF835 (IntAct/BioGRID) [PMID 32296183].
STX1A is in a complex with CPLX1 (CORUM) [PMID 7553862, 15911881]; CPLX2 (CORUM) [PMID 7553862]; CPLX3 (CORUM) [PMID 15911881]; CPLX4 (CORUM) [PMID 15911881]; SNAP23 (CORUM) [PMID 12209004]; SNAP25 (CORUM) [PMID 7553862, 15911881]; SNAP29 (CORUM) [PMID 11707603]; STX3 (CORUM) [PMID 15911881]; VAMP2 (CORUM) [PMID 7553862, 15911881].